Listeriosis
Homo sapiens, Comparative Toxicogenomics Database

Identifier: MESH:D008088

Marker or mechanism genes (5):
- TNFSF8 (TNF superfamily member 8): PMID 16177108, 21699557
- MT2A (metallothionein 2A): PMID 19576872
- CYLD (CYLD lysine 63 deubiquitinase): PMID 23825949
- MT1: PMID 19576872
- TNF (tumor necrosis factor): PMID 16751399

Therapeutic target genes (1):
- TNFSF8 (TNF superfamily member 8): PMID 16177108, 21699557
